Organism: Homo sapiens
Source: KEA3, NetworKIN library
Content: substrates predicted by NetworKIN

Predicted substrates (52):
- ARHGAP17 (Rho GTPase activating protein 17)
- ARHGEF6 (Rac/Cdc42 guanine nucleotide exchange factor 6)
- ARHGEF7 (Rho guanine nucleotide exchange factor 7)
- BAIAP2 (BAR/IMD domain containing adaptor protein 2)
- BCAR3 (BCAR3 adaptor protein, NSP family member)
- CCND1 (cyclin D1)
- CDC42EP1 (CDC42 effector protein 1)
- CTNNB1 (catenin beta 1)
- CTNND1 (catenin delta 1)
- DAPK3 (death associated protein kinase 3)
- DES (desmin)
- DMD (dystrophin)
- DOCK11 (dedicator of cytokinesis 11)
- DUSP6 (dual specificity phosphatase 6)
- EGFR (epidermal growth factor receptor)
- FGD1 (FYVE, RhoGEF and PH domain containing 1)
- FHOD1 (formin homology 2 domain containing 1)
- FNBP1L (formin binding protein 1 like)
- HTATIP2 (HIV-1 Tat interactive protein 2)
- IQGAP3 (IQ motif containing GTPase activating protein 3)
- ITSN1 (intersectin 1)
- LIMK1 (LIM domain kinase 1)
- MAP3K11 (mitogen-activated protein kinase kinase kinase 11)
- MYH10 (myosin heavy chain 10)
- MYH4 (myosin heavy chain 4)
- MYH6 (myosin heavy chain 6)
- MYL2 (myosin light chain 2)
- MYL9 (myosin light chain 9)
- MYLK (myosin light chain kinase)
- MYO18A (myosin XVIIIA)
- NOTCH1 (notch receptor 1)
- PAK2 (p21 (RAC1) activated kinase 2)
- PAK4 (p21 (RAC1) activated kinase 4)
- PARD3 (par-3 family cell polarity regulator)
- PARD6A (par-6 family cell polarity regulator alpha)
- PLD1 (phospholipase D1)
- PPP1R12A (protein phosphatase 1 regulatory subunit 12A)
- PPP1R12C (protein phosphatase 1 regulatory subunit 12C)
- RASGRF1 (Ras protein specific guanine nucleotide releasing factor 1)
- RHOA (ras homolog family member A)
- RHOQ (ras homolog family member Q)
- ROCK2 (Rho associated coiled-coil containing protein kinase 2)
- SEPTIN7 (septin 7)
- SPRY2 (sprouty RTK signaling antagonist 2)
- SRC (SRC proto-oncogene, non-receptor tyrosine kinase)
- SRGAP1 (SLIT-ROBO Rho GTPase activating protein 1)
- SRGAP3 (SLIT-ROBO Rho GTPase activating protein 3)
- TCAP (titin-cap)
- TNNI3 (troponin I3, cardiac type)
- VIM (vimentin)
- WWTR1 (WW domain containing transcription regulator 1)
- ZBTB7A (zinc finger and BTB domain containing 7A)

Kinase: MRCKa (CDC42 binding protein kinase alpha)
